DisGeNET
Organism: Homo sapiens
Source: Enrichr
Each entry lists genes associated with a disease.

CA2, TNFSF11, VPS45, LBR, FGFR2 (Extramedullary erythropoiesis)
ERG, EWSR1, IL18, FLI1, AGXT, CD99, SMARCA5 (Extraosseous Ewings sarcoma-primitive neuroepithelial tumor)
GCH1, CYP2D6, NPY, NTS, PDE8B (Extrapyramidal Rigidity)
C9orf72, DPYS, SLC2A1, TSEN2, TSEN54 (Extrapyramidal dyskinesia)
AMN, IL1RN, BDKRB2, NR1H4, TAC1, KNG1 (Extravasation of Contrast Media)
AMN, IL1RN, BDKRB2, NR1H4, TAC1, KNG1 (Extravasation of Diagnostic and Therapeutic Materials)
G6PD, HP, HMOX1, SLC40A1, ATP7A, SOD1 (Extravascular Hemolysis)
ARMS2, FLT1, CFH, KDR, VEGFA (Exudative age-related macular degeneration)
FZD4, ZNF408, NDP, LRP5, TSPAN12 (Exudative vitreoretinopathy)
FZD4, CTNNB1, ZNF408, NDP, LRP5, PRSS23, TSPAN12 (Exudative vitreoretinopathy 1)
PLK4, LRP2, INPP5E, ERG, LRAT, RPE65, RLBP1 (Eye Diseases, Hereditary)
FSHMD1A, SMCHD1, DNMT3B, CAPN3, DUX4 (FACIOSCAPULOHUMERAL MUSCULAR DYSTROPHY 1B)
ITGA2B, CD109, ITGA2, ITGB3, GP1BB, GP1BA, HLA-DRB3 (FNAITP)
APP, AFF2, NUFIP2, FMR1, FXN (FRAXA Syndrome)
APP, AFF2, GTF2A1L, SERPINA1, BLTP1, FMR1, AFM, FMR3 (FRAXE Syndrome)
SLC11A2, DMRT1, CHMP2B, TMEM106B, TNFRSF1A (FRONTOTEMPORAL DEMENTIA, CHROMOSOME 3-LINKED)
ADGRE2, MBTPS2, USP8, KCNQ2, AIP, SAT1 (Facial erythema)
ADAMTSL2, CCBE1, JAG1, FMR1, DNMT3A, TBCE, AFF4, RAB40AL (Facies)
F7, OAT, F9, VKORC1, GGCX, HNF4A, F3 (Factor VII Deficiency)
LMAN1, COX8A, F8, MCFD2, C6, F9, VWF, F5 (Factor VIII Deficiency)
F7, VKORC1, F10, GGCX, F2 (Factor X Deficiency)
PGAP1, MAP2K1, VWF, F12, PTPN11, MGAT2, BRAF, PLG (Factor XII Deficiency)
PDGFRB, SLC20A2, EIF4G1, PDGFB, XPR1 (Fahr's syndrome (disorder))
RAB23, STAT3, CTSK, FLNA, TNFSF11, PTH1R, BCOR, KCNJ2 (Failure of exfoliation of primary tooth)
TTR, ATXN3, FAP, PTPN13, LYZ (Familial Amyloid Neuropathy, Portuguese Type)
GSN, TTR, TGFBI, TACSTD2, OSMR (Familial Amyloid Polyneuropathy, Type V)
STK11, CMM, CDKN2A, BRCA1, BRCA2 (Familial Atypical Multiple Mole-Melanoma)
SEMA4A, GALNT12, SETD6, MRC1, BRAF, BRCA2, RPS20, BMPR1A (Familial Colorectal Cancer Type X)
MC2R, NNT, TXNRD2, MRAP, STAR (Familial Glucocorticoid Deficiency Type 1)
GPLD1, HSPG2, ABCA1, HDL3, APOA1, ABCB6, HEATR6 (Familial HDL deficiency)
PRDX3, VIM, DCTN1, PNPLA6, TARDBP, SOD1 (Familial Motor Neuron Disease)
RET, HNB1, MGST1, ALK, PHOX2B (Familial Neuroblastoma)
TERT, TBPL1, BRAF, TPP1, TERF2, POT1, HABP2 (Familial Nonmedullary Thyroid Gland Carcinoma)
THBD, CFH, ADAMTS13, F3, TFPI (Familial Thrombotic Thrombocytopenic Purpura)
ASS1, GABRA1, GSTP1, HTRA2, LINGO1 (Familial Tremor)
DUOX2, TG, TPO, DUOXA2, SLC26A4 (Familial dyshormonogenetic goiter)
IL5, NDUFS2, NOD2, NDUFS1, RNASE2 (Familial eosinophilia)
ABCG8, PCSK9, LDLRAP1, SERPINA7, ABCG5, LDLR, APOB (Familial hypercholesterolemia - homozygous)
LPL, APOC2, LMF1, APOA5, GPIHBP1 (Familial hyperchylomicronemia syndrome)
CDKN1B, PTH, CASR, GNA11, AP2S1, CDC73, MEN1 (Familial hyperparathyroidism)
